Organism: Homo sapiens
Source: Harmonizome dataset Rummagene Transcription Factor Associations 2026
Set type: transcription factor
Association: gene-transcription factor associations from automated text-mining of biomedical literature
Measurement: association by text-mining

Genes (59):
- ADAM2 (ADAM metallopeptidase domain 2)
- ASH1L (ASH1 like histone lysine methyltransferase)
- ATM (ATM serine/threonine kinase)
- B2M (beta-2-microglobulin)
- BCL10 (BCL10 immune signaling adaptor)
- BCL2 (BCL2 apoptosis regulator)
- BCOR (BCL6 corepressor)
- BDP1 (BDP1 general transcription factor IIIB subunit)
- BTG2 (BTG anti-proliferation factor 2)
- CARD11 (caspase recruitment domain family member 11)
- CD70 (CD70 molecule)
- CIITA (class II major histocompatibility complex transactivator)
- CSMD3 (CUB and Sushi multiple domains 3)
- DMD (dystrophin)
- DNHD1 (dynein heavy chain domain 1)
- DSCAML1 (DS cell adhesion molecule like 1)
- DST (dystonin)
- DTX1 (deltex E3 ubiquitin ligase 1)
- FCGBP (Fc gamma binding protein)
- FOXO1 (forkhead box O1)
- GRM7 (glutamate metabotropic receptor 7)
- H1-4 (H1.4 linker histone, cluster member)
- HMCN1 (hemicentin 1)
- HSPG2 (heparan sulfate proteoglycan 2)
- IGLL5 (immunoglobulin lambda like polypeptide 5)
- KCNU1 (potassium calcium-activated channel subfamily U member 1)
- KLHL6 (kelch like family member 6)
- KMT2D (lysine methyltransferase 2D)
- KRAS (KRas proto-oncogene, GTPase)
- LRP1B (LDL receptor related protein 1B)
- LRRK2 (leucine rich repeat kinase 2)
- MDN1 (midasin AAA ATPase 1)
- MYD88 (MYD88 innate immune signal transduction adaptor)
- NBEA (neurobeachin)
- NFKBIE (NFKB inhibitor epsilon)
- NOD1 (nucleotide binding oligomerization domain containing 1)
- NOTCH2 (notch receptor 2)
- NRXN1 (neurexin 1)
- PARP4 (poly(ADP-ribose) polymerase family member 4)
- PCLO (piccolo presynaptic cytomatrix protein)
- PIM1 (Pim-1 proto-oncogene, serine/threonine kinase)
- PKHD1 (PKHD1 ciliary IPT domain containing fibrocystin/polyductin)
- PTPRD (protein tyrosine phosphatase receptor type D)
- RB1 (RB transcriptional corepressor 1)
- RELN (reelin)
- ROBO1 (roundabout guidance receptor 1)
- RYR1 (ryanodine receptor 1)
- RYR2 (ryanodine receptor 2)
- RYR3 (ryanodine receptor 3)
- SPEN (spen family transcriptional repressor)
- STARD9 (StAR related lipid transfer domain containing 9)
- STAT6 (signal transducer and activator of transcription 6)
- TBL1XR1 (TBL1X/Y related 1)
- TNFAIP3 (TNF alpha induced protein 3)
- TP53 (tumor protein p53)
- TRAF3 (TNF receptor associated factor 3)
- USH2A (usherin)
- WDFY3 (WD repeat and FYVE domain containing 3)
- ZNF257 (zinc finger protein 257)

Gene set: PMC11625982-AJH-100-10-s001.pdf-101-ZNF257_ZNF257
Study: PMC11625982
